Transcription factor: TFEC (transcription factor EC)
Species: Homo sapiens
Database: ChEA3 tissue library, lymphatic
Content: genes co-expressed with the factor in samples of this tissue

Co-expressed genes (300):
BLTP3A, RP11-467L13.4, RP11-326I11.1, LA16C-17H1.3, RP3-365I19.2, AC009541.1, RPL23AP33, MTCO2P23, MS4A6A, SNRPCP17, RPL41P1, TRIM60P17, RP11-63N3.2, RP11-79J24.1, USP17L18, RP11-447G11.1, IGKV2D-26, TDRD15, NUTF2P8, RP5-1092L12.2, TTI2, IGKV2-26, ANKRD36BP2, RP11-746P2.3, NR2C2,
MEIKIN, RP11-52B19.1, TLR8, CSF2RA, RP11-338O1.3, TAF1D, CSKMT, DKC1, IGSF6, CUL3, DCP2, SMC6, JAK2, ZNF72BP, MRPS10P1, NPM1P14, SCAND3, RP11-310E22.6, HES7, RP11-400K9.2, TMEM167AP1, RP11-12A2.1, LRRK2, RANBP1, CDC5L,
RP11-701H24.9, FMO6P, FBXW2, MROH9, TRO, RARB, AC106883.1, VCAM1, ZMYM2, VPS8, CLCP1, PHB2, EFCAB13, FASTKD4, ZNF429, AF228730.8, ADAM29, RPL23A, NDUFS7, RP11-454P7.1, SGPP1, RP5-1168A5.1, RP11-659G9.1, MTATP6P23, RP11-1113L8.7,
RP1-62D2.4, ANKRD26P3, MRPL49P2, C19orf48P, C2orf42, C19orf44, CTD-2324A24.2, FSD2, RNF24, TXNL4A, TMEM107, PIK3AP1, RACK1, TXNDC16, IL6STP1, GCA, NOP56, FCHO2, FTH1P3, CLEC4E, SIAE, RBMX, ME2, PTP4A1P3, UST,
ZFAND6, ST8SIA4, RABGGTB, RASAL1, CTSC, ZNRF2, RP1-232L22__B.1, LIPA, TMC5, CYCSP41, CTC1, ZNF736, KCTD19, RP11-361A21.3, MS4A7, ARHGAP12, RP11-856M7.8, SETP5, RP11-191A15.4, TAAR7P, TM2D1, BNIP3P4, UBE2W, CCAR1, GNRHR2,
EIF4A2, RP5-884M20.4, CTSS, RRAGD, AC010086.1, RP11-395I6.1, ZNF106, FPR2, P2RY13, SULT1B1, CNR2, TMEM170B, COX7C, PRMT3, GNL3, IGHV3-23, PILRA, ZNF727, CTD-3105H18.5, SNRPGP1, SLC24A4, VNN3P, USP17L24, USP17L25, USP17L26,
CLEC7A, OTUD6A, CH17-260O16.1, ISM1, NIF3L1, TRMT112P2, NLRP12, OR2AO1P, RPL7P21, PANK2, SLC38A6, BCL2, RP11-232D9.4, LTF, CHL1, TMCC3, RPL21, RP13-577H12.3, CTC-436K13.4, MTO1, ANKUB1, CYBB, RP11-287J9.1, RP11-287F9.1, AC108868.3,
BNIP3P41, ARF4P4, MTCO1P23, EEF1A1P5, B9D1, YWHAZP3, MRPS21P2, RP11-15E18.3, NOP58, RP11-188P8.3, RP11-882I15.1, FEM1B, TMPRSS11D, SRP68, MTND5P5, ATP11C, POLR2KP2, PSD3, AIM2, PGLYRP1, CD300LB, RP11-57G22.1, RP11-537E18.1, RP11-849F2.10, RP11-313J2.1,
LRP2BP, GAPDHP17, RP1-151B14.9, RPL12P49, MAP2K4, FAM110B, TRMT1L, CTD-2197M16.1, SLC7A8, SCUBE2, EVI5, ATP5MK, RFC3P1, RP11-480D4.5, RP11-318G8.1, POLR2CP1, EXD1, TUBBP2, MTND2P15, CTD-2647E9.1, LITAF, ZNF107, CTB-51E13.1, SPP2, RP11-526A4.1,
MIGA1, C1QB, HPS6, TRDJ1, NAA50, RP11-556G22.1, EMC3-AS1, ADCY3, FTH1P20, MED13P1, RP11-10A7.1, RP11-397A15.4, STMN1P1, NPL, ITGB3BP, DNM1P24, RP4-735N21.1, RP11-386B1.1, RP11-10F11.4, TSHZ3, MS4A6E, DAPP1, CDK14, NBPF10, CEP162,
RP11-804M7.2, ETV2, SOS2, HGF, RP11-817O13.1, SLC15A2, RP11-64C12.7, GLRA3, CTD-2509G16.1, IGHV3-74, CTC-575C13.3, LL22NC03-84E4.8, AP5B1, WASHC4, MAGED4, CENPUP2, C1orf74, RP11-831F12.4, AAK1, STX11, TMEM268, TEX101, C6orf62, CTB-179I1.1, ABHD17C,
PROCA1, EFL1P1, CTD-2542C24.9, AL139333.1, SLC40A1, PIKFYVE, PLA2G7, GNPTAB, LGMNP1, OR2W4P, TRIM25, RC3H2, SSR4P1, GS1-410F4.5, KLHL14, IGHV4-61, NUDT17, ZNF516, TMEM212, RP11-158I9.1, IGHV3-48, RP11-600G3.1, GCNT1, CTD-2319I12.10, FCGR2A
